porphobilinogen synthase activity
Saccharomyces cerevisiae S288C, Gene Ontology annotations

Catalysis of the reaction: 2 5-aminolevulinate = 2 H2O + H+ + porphobilinogen.

Identifier: GO:0004655
Synonyms: aminolevulinate dehydratase activity; delta-aminolevulinic acid dehydratase activity
Parent terms: is a hydro-lyase activity
Aspect: molecular function
Evidence codes: IBA biological aspect of ancestor; IDA direct assay; IEA electronic annotation; IMP mutant phenotype; ISS sequence or structural similarity; RCA reviewed computational analysis

Genes annotated directly (1):
- HEM2 (porphobilinogen synthase HEM2): enables, IDA PMID:2204246; IMP PMID:2445751; IMP PMID:323256; IEA; 4 more
